Negative Regulation of Glial Cell Differentiation (GO:0045686)
Homo sapiens, Enrichr library GO Biological Process 2026

Set type: genes annotated to a Gene Ontology biological process
Resource: http://www.geneontology.org/

Genes (9):
- DAAM2 (dishevelled associated activator of morphogenesis 2)
- DRD3 (dopamine receptor D3)
- F2 (coagulation factor II, thrombin)
- HES1 (hes family bHLH transcription factor 1)
- HES5 (hes family bHLH transcription factor 5)
- NF1 (neurofibromin 1)
- NOG (noggin)
- NOTCH1 (notch receptor 1)
- TMEM98 (transmembrane protein 98)
